Organism: Mus musculus
Source: RegNetwork

Targets (582):
1700125G02Rik, 2610027K06Rik, 2610035F20Rik, 2610306M01Rik, 2810025M15Rik, 4833428L15Rik, 4930509E16Rik, 4933400C23Rik, 4933427E11Rik, 4933433G15Rik, A130010J15Rik, A1cf, A530088E08Rik, A630023A22Rik, Abca1, Abca7, Abl1, Acd, Actl7a, Acvr1c, Adam23, Adcy5, Adcy7, Adra2c, Afg2b,
Agap2, Ager, AI848285, Aip, Aldoa, Alg10, Alkbh4, Alox12e, Amhr2, Amigo1, Ankrd66, Anxa6, Aoc3, Apbb1, Apbb3, Apoe, Arfgap2, Arhgef25, Asic4, Aspa, Atcayos, Atg9b, Atp11c, Atp2b1, Atp5f1a,
Atp5pd, AU022754, Avp, Avpr1a, Baalc, Baiap2l2, Bcl6, Blk, Bmp2, Boll, Brca1, C230037L18Rik, C4bp-ps1, Cacnb2, Cacng1, Calb1, Camk2d, Carmil2, Ccdc6, Ccdc85b, Ccdc85c, Ccdc97, Ccser1, Cd320, Cdc14a,
Cdhr5, Cdk5, Cdkl5, Cfap97d1, Cgn, Cgref1, Chmp3, Chst14, Cilp, Cimip2a, Clcf1, Clcn6, Clip1, Clock, Cmip, Cnnm3, Cnnm4, Cnppd1, Coa3, Cox14, Cox6c, Cpt1b, Crbn, Creb5, Crebrf,
Csk, Ctnnb1, Cyb561d1, Ddx51, Def6, Dnmt3a, Dusp9, Eef1g, Egr1, Egr2, Eif1a, Eif2b4, Enpep, Evx2, Fam13c, Fam174b, Fam78b, Fbrsl1, Fbxl19, Fbxw4, Fbxw9, Fhl5, Foxc1, Foxl2, Foxl2os,
Fsip1, Fst, G6pc1, Gadd45g, Gal, Gas2l1, Gata6, Gatad2a, Gcm1, Gdpd2, Ggta1, Glg1, Gm10389, Gm13031, Gm14169, Gm15612, Gm16617, Gm20605, Gm2518, Gm3219, Gm38431, Gpr27, Gpsm2, Greb1, Grifin,
Grin2d, Grip1, Grm3, Gtf2a1, H19, H1f9, Hcn2, Hes5, Hgf, Hmgcs1, Hoxb6, Hoxd11, Hoxd12, Hs6st2, Hypk, Ica1, Ier2, Igsf1, Il10, Impdh1, Inhbe, Inpp4a, Insl3, Ints6, Isl1,
Itgb8, Jag1, Josd2, Jun, Kat6a, Kbtbd6, Kcnh6, Kcnh7, Kctd11, Kctd12, Kctd8, Kdm2a, Kdm4a, Kdm4b, Kdm4c, Kif1c, Kirrel2, Klf9, Klhl14, Klhl34, Lad1, Lama1, Large1, Lcmt2, Ldb1,
Lef1, Lgals12, Lhx4, Lilra5, Lockd, Lpl, Lratd2, Lrch4, Lrfn4, Lrrc38, Lsm2, Ltf, Lzic, Maco1, Mamstr, Map4k3, Mdk, Mdm2, Megf8, Meltf, Met, Mid1, Mier1, Mir124-2hg, Mir133c,
Mir182, Mir186, Mir1892, Mir1898, Mir1932, Mir1951, Mir1957, Mir1963, Mir202, Mir207, Mir219a-1, Mir22, Mir22hg, Mir3062, Mir3473b, Mir3473d, Mir378c, Mir5046, Mir5099, Mir5118, Mir5130, Mir5131, Mir599, Mir6244, Mir6335,
Mir6342, Mir6343, Mir6352, Mir6359, Mir6375, Mir6377, Mir6385, Mir6387, Mir6388, Mir6393, Mir6406, Mir6407, Mir694, Mir705, Mir713, Mir718, Mir759, Mir762, Mir770, Mlst8, mmu-let-7c-1-3p, mmu-let-7c-5p, mmu-miR-10b-3p, mmu-miR-10b-5p, mmu-miR-1196-3p,
mmu-miR-1196-5p, mmu-miR-1199-3p, mmu-miR-1199-5p, mmu-miR-129-2-3p, mmu-miR-129-5p, mmu-miR-130a-3p, mmu-miR-130a-5p, mmu-miR-135a-1-3p, mmu-miR-135a-2-3p, mmu-miR-135a-5p, mmu-miR-137-3p, mmu-miR-137-5p, mmu-miR-147-3p, mmu-miR-147-5p, mmu-miR-182-3p, mmu-miR-182-5p, mmu-miR-186-3p, mmu-miR-186-5p, mmu-miR-187-3p, mmu-miR-1929-3p, mmu-miR-1929-5p, mmu-miR-1933-3p, mmu-miR-1933-5p, mmu-miR-1941-3p, mmu-miR-1941-5p,
mmu-miR-196a-1-3p, mmu-miR-196a-5p, mmu-miR-1a-2-5p, mmu-miR-1a-3p, mmu-miR-202-3p, mmu-miR-202-5p, mmu-miR-219-1-3p, mmu-miR-219-5p, mmu-miR-22-3p, mmu-miR-22-5p, mmu-miR-224-3p, mmu-miR-224-5p, mmu-miR-3062-3p, mmu-miR-3062-5p, mmu-miR-3077-3p, mmu-miR-3077-5p, mmu-miR-3084-3p, mmu-miR-3084-5p, mmu-miR-3097-3p, mmu-miR-3097-5p, mmu-miR-3098-3p, mmu-miR-3098-5p, mmu-miR-31-3p, mmu-miR-31-5p, mmu-miR-3105-3p,
mmu-miR-3105-5p, mmu-miR-3106-3p, mmu-miR-3106-5p, mmu-miR-326-3p, mmu-miR-326-5p, mmu-miR-375-3p, mmu-miR-452-3p, mmu-miR-452-5p, mmu-miR-466b-3p, mmu-miR-466b-5p, mmu-miR-466c-3p, mmu-miR-466c-5p, mmu-miR-467a-3p, mmu-miR-467a-5p, mmu-miR-486-3p, mmu-miR-486-5p, mmu-miR-499-3p, mmu-miR-499-5p, mmu-miR-505-3p, mmu-miR-505-5p, mmu-miR-5129-3p, mmu-miR-5129-5p, mmu-miR-5132-3p, mmu-miR-5132-5p, mmu-miR-5615-3p,
mmu-miR-5615-5p, mmu-miR-5625-3p, mmu-miR-5625-5p, mmu-miR-669a-3p, mmu-miR-669a-5p, mmu-miR-669p-3p, mmu-miR-669p-5p, mmu-miR-680, mmu-miR-683, mmu-miR-692, mmu-miR-770-5p, mmu-miR-875-3p, mmu-miR-875-5p, mmu-miR-99a-3p, mmu-miR-99a-5p, Mocs1, Mocs3, Mogs, Mospd1, Mrpl43, Mrps2, Msi2, Mst1, Myadm, Myl10,
Myo15a, Myo18a, Nagpa, Nalf1, Ncoa2, Ndrg2, Ndufb8, Ndufs2, Neat1, Nes, Nfx1, Ngf, Nol12, Nol4l, Nos2, Notch1, Nr0b2, Nr4a3, Nrxn3, Nt5c1a, Nudt19, Nufip2, Oaz2, Or10g1, Or10g1b,
Or2b28, Or5o1, Oxa1l, Pabpc5, Paip1, Pank4, Paqr4, Pard3, Pcyt2, Pdzd7, Pex11g, Pgf, Pgr, Phf5a, Phox2a, Pigw, Plcg1, Pld2, Pmp22, Pold4, Pou4f1, Pou4f2, Ppip5k1, Ppp1cc, Ppp1r14d,
Prdm6, Prkca, Prkd1, Prl, Prlhr, Prr5, Psmd1, Psmf1, Pth2, Ralgapa1, Ralgapa2, Rap2c, Rasgef1a, Rasgrf1, Rasip1, Rassf5, Raver1, Rcor2, Rdh16, Rgma, Rgs9bp, Rhno1, Rhog, Rictor, Ring1,
Rnf123, Rnu7, Rpl3l, Rpp21, Rps6ka4, Rpusd1, Rtn2, S100a16, Satb2, Scaf4, Scarna10, Scart1, Schip1, Sct, Sdc3, Sema3b, Sema5b, Septin9, Serbp1, Sh3bgrl3, Sh3pxd2b, Sh3rf3, Shank1, Sidt2, Slc16a13,
Slc23a4, Slc25a11, Slc26a6, Slc26a9, Slc32a1, Slc38a3, Slc38a7, Slc7a3, Slc8a1, Slc9a7, Slco2b1, Slco4c1, Slitrk2, Smarcc2, Smarce1, Smg5, Snora19, Socs1, Socs2, Socs5, Sox15, Sox21, Sox9, Srgn, Srpra,
Stat5a, Stat5b, Stmn1, Sugct, Syt3, Tac2, Tap2, Tbc1d10a, Tbc1d24, Tbc1d30, Tbc1d8, Tbx6, Tcf7l1, Tcta, Tef, Ten1, Terf2ip, Tesc, Tex13c1, Tex35, Tfap2c, Tgds, Tgm1, Thbd, Themis3,
Thoc3, Timm10, Tiparp, Tlx3, Tmem119, Tmem132a, Tmem145, Tmem256, Tmem52, Tmem63a, Tmem95, Tnfrsf11b, Tnfsf11, Tnk2, Tnnt3, Tnp2, Top3a, Tpp1, Tpra1, Trex2, Trim2, Trim24, Trim27, Trim62, Trpv5,
Tspan7, Tsr3, Tssk3, Ttc19, Tubgcp4, Tug1, Ube2r2, Ubqln4, Ubtf, Unc119, Unc5d, Usf2, Usp19, Usp2, Usp8, Utp18, Vegfa, Vegfc, Wbp1l, Wdr95, Wnt10a, Wnt11, Wwc2, Wwp2, Xk,
Xkr7, Xkr8, Yrdc, Zbtb32, Zfp516, Zglp1, Zmat4

Regulator: Esr1 (estrogen receptor 1 (alpha))
